Organism: Homo sapiens
Source: DSigDB
Evidence: kinase inhibitor profiling, Roche panel

Targets (1):
- ROCK2 (Rho associated coiled-coil containing protein kinase 2): Ki 10.0 nM

Compound: Kinome_1899
